InterPro Predicted Protein Domain Annotations
Organism: Homo sapiens
Source: Harmonizome
Protein domains predicted for gene products based on sequence similarity to known domain signatures

## Glyoxalase-like domain
Genes: GLOD4, GLOD5

## Sorting nexin-11
Genes: SNX11

## Meiosis-specific protein Spo11
Genes: SPO11

## Ribosomal RNA assembly KRR1
Genes: KRR1

## SSRP1 domain
Genes: SSRP1

## Ribosome biogenesis protein
Genes: TSR3

## Ribosomal protein S3, C-terminal
Genes: RPS3

## Clathrin, heavy chain, linker, core motif
Genes: CLTC, CLTCL1

## Vinculin-binding site-containing domain
Genes: TLN1, TLN2

## Topoisomerase II-associated protein PAT1
Genes: PATL1, PATL2

## NADH-ubiquinone oxidoreductase chain 4L/K
Genes: MT-ND4L

## Cytochrome c oxidase, subunit I, copper-binding site
Genes: MT-CO1

## Anthrax toxin receptor, C-terminal
Genes: ANTXR1, ANTXR2

## GPCR, family 3, metabotropic glutamate receptor 8
Genes: GRM8

## ATPase, OSCP/delta subunit, conserved site
Genes: ATP5PO

## Anaphase-promoting complex subunit 4, metazoa
Genes: ANAPC4

## Hint domain C-terminal
Genes: DHH, IHH, SHH

## G protein-coupled receptor 12
Genes: GPR12

## GPR40 receptor fatty acid
Genes: FFAR1

## Secretogranin III
Genes: SCG3

## Phenol hydroxylase reductase
Genes: OXNAD1

## Adenine nucleotide alpha hydrolase-like domains
Genes: TRMU

## Glycoside hydrolase, family 35
Genes: GLB1, GLB1L, GLB1L2, GLB1L3

## SAM/SH3 domain-containing
Genes: SAMSN1, SASH1, SASH3

## Ataxin 2, SM domain
Genes: ATXN2, ATXN2L

## Interleukin-21
Genes: IL21

## Iodothyronine deiodinase I/III
Genes: DIO1, DIO3

## GPCR, family 2, orphan receptor, GPR56
Genes: ADGRG1, ADGRG3, ADGRG5

## PKC-activated phosphatase-1 inhibitor
Genes: PPP1R14A, PPP1R14B, PPP1R14C, PPP1R14D

## Ribosome biogenesis factor NIP7-like
Genes: NIP7

